Organism: Homo sapiens
Source: Rat Genome Database disease ontology annotations
Evidence codes: EXP inferred from experiment; IAGP association of genotype and phenotype

Genes annotated directly (1):
- DSTYK (dual serine/threonine and tyrosine protein kinase): EXP from CTD; IAGP from ClinVar; IAGP from OMIM; 4 more

Disease: hereditary spastic paraplegia 23
A hereditary spastic paraplegia that has material basis in variation in the chromosome region 1q24-q32.
Identifier: DOID:0110774
Synonyms: Abdallat Davis Farrage syndrome; Abdallat syndrome; Lison syndrome; spastic paraparesis, vitiligo, premature graying, characteristic facies; Spastic paraparesis-vitiligo-premature graying-characteristic facies syndrome; spastic paraplegia 23
Parent terms: is a autosomal recessive disease; is a vitiligo; is a hereditary spastic paraplegia; is a Facies
